Organism: Danio rerio
Source: FishEnrichr library Phenotype GeneRIF
Set type: genes linked to the term through PubMed papers that mention both

Genes (12):
alcama, alcamb, cav3, cdh2, crim1, hspb11, jag1a, lbx2, mib1, notch1a, sema3aa, shha

Gene list: muscle pioneer
